channel activity
Xenopus tropicalis, Gene Ontology annotations

Enables the energy-independent facilitated diffusion of a solute through a transmembrane aqueous pore or channel. Stereospecificity is not exhibited but this transport may be specific for a particular molecular species or class of molecules.

Identifier: GO:0015267
Synonyms: channel/pore class transporter activity; nonselective channel activity
Parent terms: is a passive transmembrane transporter activity
Child terms with annotated genes: monoatomic ion channel activity (398); ammonium channel activity (6); water channel activity (19); glycerol channel activity (5); wide pore channel activity (33); gated channel activity (291); narrow pore channel activity (15)
Aspect: molecular function
Further genes annotated only to more specific terms: 431
Evidence codes: IBA biological aspect of ancestor; IEA electronic annotation

Genes annotated directly: enables, IEA (28):
- aqp4 (aquaporin 4)
- mip (major intrinsic protein of lens fiber)
- best2 (bestrophin 2)
- LOC116407761 (DELTA-thalatoxin-Avl1a-like)
- LOC100487834 (aquaporin-4)
- best4 (bestrophin 4)
- aqp10 (aquaporin 10)
- aqp5 (aquaporin 5)
- LOC101733960 (aquaporin-4)
- LOC100491830 (aquaporin-5)
- XB5993457 (provisional ortholog of aquaporin 4)
- panx3 (pannexin 3)
- LOC100489930 (aquaporin-3)
- LOC100497434 (aquaporin-8)
- aqp2 (aquaporin 2)
- LOC116407651 (DELTA-thalatoxin-Avl1a-like)
- panx2 (pannexin 2)
- LOC116407762 (DELTA-thalatoxin-Avl1a-like)
- aqp8 (aquaporin 8)
- LOC116407760 (DELTA-thalatoxin-Avl1b-like)
- aqp3 (aquaporin 3 (Gill blood group))
- aqp9 (aquaporin 9)
- aqp1 (aquaporin 1 (Colton blood group))
- best3 (bestrophin 3)
- aqp7 (aquaporin 7)
- aqp2l (aquaporin-2)
- panx1 (pannexin 1)
- best1 (bestrophin 1)

Genes annotated directly: enables, IBA (8):
bak1, bax, bcl2, bcl2l1, bcl2l2, bok, mcl1, mpv17
